# tetrahydrofolate interconversion

Organism: Danio rerio
Source: Gene Ontology annotations
Aspect: biological process
Evidence codes: IBA biological aspect of ancestor; IEA electronic annotation

The chemical reactions and pathways by which one-carbon (C1) units are transferred between tetrahydrofolate molecules, to synthesize other tetrahydrofolate molecules.

Genes annotated directly (5):
- mthfd1a (methylenetetrahydrofolate dehydrogenase (NADP+ dependent) 1a, methenyltetrahydrofolate cyclohydrolase, formyltetrahydrofolate synthetase): involved in, IBA
- mthfd1l (methylenetetrahydrofolate dehydrogenase (NADP+ dependent) 1 like): involved in, IEA
- mthfd2l (methylenetetrahydrofolate dehydrogenase (NADP+ dependent) 2 like): involved in, IBA
- mthfr (methylenetetrahydrofolate reductase (NAD(P)H)): involved in, IBA; IEA
- mthfs (5,10-methenyltetrahydrofolate synthetase (5-formyltetrahydrofolate cyclo-ligase)): involved in, IBA

Identifier: GO:0035999
Synonyms: folate cycle; folate transformations
Parent terms: is a one-carbon metabolic process; is a tetrahydrofolate biosynthetic process
